Pathway: clathrin-mediated endocytosis pathway
Species: Homo sapiens
Database: Rat Genome Database Pathway Ontology annotations
Description: The clathrin-mediated endocytosis pathway involves clathrin-coated vesicles used for the engulfment of material.
Identifier: PW:0001142
Parent terms: is a endocytosis pathway
Evidence codes: ISO sequence orthology

Genes annotated directly (1):
- FCGR2B (Fc gamma receptor IIb): ISO PMID:17680646
